Organism: Homo sapiens
Source: Harmonizome dataset COMPARTMENTS Text-mining Protein Localization Evidence Scores
Set type: cellular component
Association: protein-cellular component associations from automated text-mining of biomedical literature
Measurement: association by text-mining

Genes (1154):
NEFH, TAC1, NEFM, SYP, TH, CALCA, ENO2, PVALB, CHAT, NPS, CALB1, MARCHF7, NGF, NPY, GAD2, ACHE, GFAP, CALB2, NEFL, SST, MBP, SLC17A6, MAP2, NES, SLC17A7,
ANK3, CNTNAP1, NFASC, INA, VIP, GAP43, TRPV1, BDNF, CNR1, DBH, B3GAT1, RBFOX3, MAPT, PDYN, CDK5, CCK, GRM1, MAG, CHGA, GAN, TACR1, KCNA2, SLC18A3, SYN1, SCN8A,
GAL, NGFR, NTS, KCNA1, CRH, NTF3, SLC6A1, MAP1B, BCHE, NCAM1, SPTBN4, PNMT, GDNF, DES, POMC, OPRM1, SLC32A1, SRRM1, NRCAM, KNG1, CNTN2, CBLN1, MAP4, GAD1, DNM2,
GNRH1, SLC17A8, GPHN, FGF2, GRIA1, HTR1A, THY1, TRH, GABBR1, SOD2, TPH1, GRIA4, P2RX3, SLC6A4, BCS1L, DNAH8, KCNQ2, CD34, GRID2, AVP, SLC1A6, CALM3, CALM2, CALM1, MPZ,
GLUD2, S100B, GRP, CHRNA4, SLC1A2, COMT, TRPA1, KCNQ3, KRT20, MOG, FOS, SCN10A, GRM2, SDF4, RCVRN, ASCL1, CNTF, APP, NTN1, ANK1, NDUFB11, HCN1, TUBA1A, PMP22, INS,
BSN, ISL1, SEMA3A, ALPP, CARTPT, GRIK1, ALPG, ALPL, DDC, GLDN, KCNA6, RTN4R, HRH3, L1CAM, ANK2, POU4F1, HTR3A, HCRT, TAP1, GRM7, RTN4, DCX, SLC18A2, GRIN2A, TACR3,
GJD2, MGAM, RELN, EHMT1, KCNC1, TRPM8, SYT1, GRID2IP, FUT4, EDA, GRM4, SLC6A2, CNP, TACR2, CD99, GRM5, SCN3A, FN1, NTF4, ALB, PHF1, PAX6, OLIG2, GLS, CD68,
REN, OPN4, GRIN2B, SLC1A3, CRYAB, HCN4, DRD2, GLS2, SYT2, MB, TRPC7, NEUROD1, OMG, TUB, GJB1, PROS1, PRX, CA4, MTMR2, HCN2, AIF1, ABAT, HSPB1, GLUL, PTPA,
ACTB, TNC, SAG, STX1A, PNPLA6, CRHR1, NT5E, GDF5, STMN2, IGF1, CDH2, SCN2A, ACP3, NEU2, GALC, KCNAB2, ACTG1, CDK20, ADCY2, ATF3, DSE, MME, ELAVL3, SLC17A5, GRIA2,
CAST, OXT, GUCY2C, AANAT, CAMK2G, RHO, COX5A, SNAP23, DPYSL2, NPR1, F8, SNCG, PRNP, EPB41L2, GRIA3, SCG2, NRTN, NF2, GYPE, RICTOR, GLB1, NAV1, KCNA4, ST8SIA2, CASP3,
CAPN2, ACE, GCG, JUN, PNOC, HTR1D, GAST, HTR1B, VAMP1, PSEN1, HRH1, CACNA1A, P2RX2, CSN1S1, PENK, NLGN2, UNC13A, ADA, FGF14, KRT7, ADORA1, CST11, VAPA, ARHGEF28, VAMP2,
PPY, PRL, NCS1, FGF1, DAGLA, P2RX1, PTPRC, TRIM2, NRP1, TP53, PLXNB1, NF1, HDC, EWSR1, DSP, CADM3, TRPV2, ADCYAP1, SEMA4D, DNAJC5, AQP4, SLC1A7, HBA1, UGT8, MAOA,
MAOB, CA2, NSF, HBA2, KARS1, FAT1, GAL3ST1, ESR1, FAAH, TNR, SEMA3F, BCAN, TECTA, AGAP2, NCAN, SYNM, EPB41, KCNC2, PORCN, PYY, NOTCH1, PLA2G1B, PPP1R1B, SHH, MNX1,
SMN2, CA13, DCTN1, UBC, CAPN1, CSAD, CST3, NRN1, GRIN2D, DECR1, VIM, GMFB, YWHAQ, RPS27A, PHOX2A, GSK3B, SLC30A3, NAPEPLD, PSENEN, ETV4, EIF4G2, HCN3, NRG1, HSPA4, UBB,
SOX10, IARS1, GHRH, ASIC3, TARDBP, CREB1, ADGRG2, CAPNS1, UCN, FGF12, KRT8, CBLN2, ASIC2, AFP, MMD, DLG4, KCNQ5, SNPH, CAMK2A, PPFIA3, HTR1F, SPG7, LEP, NPPA, P2RX7,
UNC13B, ADM, RETREG3, FBXO17, APOE, ASMT, KIF5A, AACS, CEND1, STXBP1, CSPG5, NTN3, CNTNAP2, IGLL5, GOT1, RAB3A, SBF2, RET, TNF, EZR, KIF1A, ADRA2C, ADRA2A, SLC24A1, OGT,
RNASE10, RGMA, PRLH, GRM6, MRAP, GOT2, NLGN1, EGR2, MLANA, PPFIA1, FTL, KCNB2, INPP5J, CLDN7, SCGN, NAT2, MGLL, CD44, ESR2, AKT1, DLG1, GNAT3, CNTN6, ELL, PRSS12,
TSPO, CHRM2, MYOG, FTH1, GRM8, OXTR, DNTT, EPHB3, UNC5B, CPLX1, TPH2, FUS, NEUROG2, HEXA, OPRK1, SPRED1, HPGDS, GJA1, POU4F2, ROS1, CST8, NAV2, CTSD, SMN1, CLDN1,
FYN, SPTAN1, GRIP1, KIF5B, PLXNA3, VEZF1, PTN, CDC42BPG, SARS1, CBLN3, EFNA5, PROX1, GJB6, PTPRZ1, SCN1B, SNCB, SPAST, AR, UNC13C, EPHA4, IL6, PCP4, CLDN11, HCRTR1, WNT1,
NEUROG1, DBN1, CELF4, POU3F1, OTX1, VSX2, CLU, S100P, TTR, MAPK8, MSLNL, PROM1, PTPRS, SLC25A12, MYO5A, IL1B, BAG2, SYNPR, TRPV4, DLX2, KRT18, ALS2, NMNAT1, NOS3, SLC8A1,
TRNAU1AP, KIRREL2, ATP11A, PCNA, KCNAB1, AQP9, BAG1, CADM1, CA1, PDE5A, GAPDH, ITPR1, MGP, LYZ, PLCB4, TRPC3, RIMS1, MUSK, DCAF8, CNTN4, GHRL, NKX2-1, SOX2, LATS1, SCG5,
ABHD17A, PTGDS, TRGJP2, ABHD17AP1, KCNC4, SRC, SLC4A10, GSK3A, PDGFRA, DAGLB, MYOD1, PKN1, HTT, VGF, TMTC1, ITGAM, DMD, BHLHE23, RNASEH2A, CHKA, ACLY, KERA, ATOH7, FMR1, HSPB8,
CRHR2, SDC3, TEF, GRIN1, HTR5A, SYT3, CD4, SEMA3C, CTNS, NTRK1, PLP1, KCNQ4, EGFR, HSPA12A, DST, FGFR4, OPRL1, UNC5C, BASP1, FGFR1, HNRNPR, MSTO1, SSR3, AGRN, DACT2,
SSR1, SNED1, KCNA5, GJC3, MRRF, ERMN, CKAP4, SSR2, GJC2, CLDN19, NFKBIZ, CPSF4, NTNG2, UTS2R, DOLK, IPO13, PTPRB, FGF13, CLTC, PPAN, SLC36A2, CPLX4, CXCR6, SCN1A, LSR,
GPM6A, OPALIN, SCHIP1, TMEM245, LGI1, PITX2, ETV5, TPRKB, KCNA7, CPNE6, CACNA1F, IQSEC3, SYT13, SCN4A, CDC5L, SRR, LGR4, CXCL16, MIR19A, SCN2B, CABP1, SORBS3, KLK1, DCP1B, PHTF1,
UTS2, RANBP3, DOCK7, ARHGEF9, TBC1D24, AKR1B1, CST4, ROBO3, CLDN10, DNASE2, GRIK2, MESP2, DCPS, B4GALNT1, DRP2, WDFY1, DEFB126, ARPP21, JAM3, IGF1R, SH3GL1, ADAM7, LRBA, VCAN, EXOC2,
KLKB1, ZNF91, ATP6V1E1, SYNPO, PATE1, CADM2, LCN8, ICAM5, MFGE8, FBXL20, SIL1, WHRN, CDK5RAP3, INCA1, STC2, MLYCD, ZIC4, NRP2, ARR3, GPR162, STOM, TRPM1, ADAM22, CADM4, KIF5C,
ADD2, NR6A1, FOXD3, CRIP1, RTCB, ADAMTSL3, POU3F4, GJA8, REXO2, DCC, MIR27B, FGF11, SEPTIN2, PLAAT5, PCSK1N, CACNA1G, SERBP1, HEXB, TXLNB, DNM1, IQSEC1, ERBB3, CTBP2, SLCO4C1, PROM2,
FGFR2, SHBG, NKX6-2, CRMP1, DHRS2, SHANK1, ARAF, ABCC11, ADAMTSL1, SHANK2, CPLX3, CERKL, NVL, RHEB, SLC12A1, FGF17, NETO1, GDA, AASS, PPP1R9B, KIF21A, SH3GL2, SYBU, TOE1, PLXND1,
SYT12, DUSP6, CD7, OPLAH, RDX, RAX2, NALF2, PICK1, UNC5A, CLMP, AMPH, BIN1, CACNA1B, SLC24A4, SOD1, CCNF, RALA, ELAVL4, SLC24A3, PLXNA1, IQSEC2, SEMA3E, ENOX1, MFRP, DLG3,
CDH1, CD1C, DNER, MESP1, KIF2A, ETV1, SYT9, NCALD, RTN4RL1, MSN, ADGRL2, GPI, OLR1, NEO1, EPB41L1, LINGO1, CA3, UBE2E1, PANX3, DAG1, CDH7, SYT5, CDH19, SYT11, RTN4RL2,
FOXA3, FRY, SEMA4F, RGS11, SPTBN1, ERBB4, RPL26, SMUG1, ANO2, PRLHR, EBF2, PTPRR, ARHGEF3, TJP1, SLC16A7, NTNG1, PGR, ALDH1L1, MKI67, VIPR2, NXN, NPTXR, ABLIM1, MYLK, DOK7,
TGS1, DPEP1, ROBO1, FOXP4, DSCAM, PAK3, SLC28A2, STX4, LRRC4C, RNF6, AEN, SDC2, SEMA3B, SEMA3D, RGS7, CDH4, LRCH4, GFPT1, DLL4, SH3TC2, CADPS, NPAT, RRAS, PPP1R17, FAT2,
RAPSN, CAPS2, INVS, PALLD, DAB2IP, VPS72, PDE1C, RORA, MAPRE3, CADPS2, ARHGEF12, ELSPBP1, POU2AF1, KANK1, PRKAR2B, UTRN, ATP6V0C, PHLPP1, ITPR3, PLXNA4, AGAP3, TXNL4B, PDE10A, TRAF4, RBM10,
KIFC3, LDB1, NDUFB9, DYNLL1, STMN1, ATXN1, DAND5, CARMIL1, FZD5, SLC16A4, ABCE1, SEPTIN11, NR3C1, GRM3, EPHA5, GPS2, MAP1S, MAL, ARID1B, TNFSF13B, MIR17, SLC16A3, PAK1, PRELP, PSPH,
RAMP1, EFNB1, PANX1, PLCB3, ATP2B1, ITPR2, ARHGAP4, FZD3, CD200, ZIC2, RARS1, PARVA, GPR4, STX1B, RPIA, INPP5A, EPHA7, ITGB1, RHOD, TBC1D15, STAU1, GDF7, GJC1, SEPTIN6, ANO1,
ZIC1, NPFF, PFN2, CNIH2, CPEB1, GNAQ, GNPTAB, PSAT1, TCHH, PLIN4, CHM, DHH, STK25, KLK6, IGF2BP1, LSAMP, SH3BP5, MYO1D, NTM, NLGN4X, PFN4, SLC12A6, DAAM1, CYP46A1, SHF,
GABARAP, NR0B1, EFNB3, LEO1, CAMP, CTXN1, TENM2, SHANK3, HS3ST2, ATXN3, MARVELD2, CNTN1, SRSF9, PAFAH1B1, HOMER1, PNPLA2, TIAL1, ADRA1B, GSX2, MOB4, SIN3B, NTRK2, KRT79, HMGA2, ROBO2,
GALP, ATP2B3, ALOX12, PYGB, PYGL, PFN1, GUK1, MYH15, EFNA2, PYGM, LPCAT3, CSF1, SLC4A8, ALDH2, ADAM28, IDUA, BTBD3, SPAG11A, DTNBP1, NCK1, FGFR3, ASNS, YME1L1, ABHD12, SLC34A2,
CCND2, MTM1, KLF6, TRPC6, RBP1, ADCY6, DPYSL5, ERC1, RHBG, NOCT, CD9, KIF17, RAC3, MRGPRX2, CACNA1H, DPYSL4, DYNLRB1, FOXA2, COL14A1, DTNA, IGSF8, NDRG1, DCTN2, PER3, RAC1,
TMSB10, FMN1, SPAG11B, ADCY1, TBR1, EDN3, STC1, ADAMTS9, ZSWIM2, MEGF6, RAP1GAP, NFIA, CALCRL, HLA-E, SLC8A2, ERBB2, GALR3, ATL1, VANGL2, HSD17B6, TAC3, DPT, ALCAM, SNAI2, GYG1,
NYX, LHB, GABRA1, PHGDH, FOXP2, ACSS2, ADRA1A, KLK8, GIPC1, PLA2G4A, CLDN8, METTL13, USO1, STOML1, CAMKK2, ADORA2A, DGKD, PPP1R12A, FXYD1, SPX, EFNA1, CLCN2, ANXA6, CAMK4, LRP8,
ERC2, CDH13, PDSS1, TRPC1, CNTN5, DUSP5, USP9X, TRIM37, PRSS21, LCN2, CLEC3A, SLC2A2, SKAP2, RNASE2, GOLIM4, CALY, TPM3, SERF1A, SERF1B, RHOQ, SNAP25, CYP19A1, CIRSR, ADAMTS2, MOB2,
GFRA3, PLA2G6, RABEP1, EDNRA, ANOS1, NR2C2, MID2, SPTBN2, VAV2, GPER1, CLEC2B, ACOT7, WASH7P, ADCY8, CHRM3, GLE1, RHCG, WASH6P, CLEC10A, NOS1, WASHC1, TRPC5, MYBPC1, PAF1, AFG3L2,
GLRA1, AP1M2, SNAP91, SMG6, TPRG1L, COL3A1, AP2M1, CD6, SLC22A3, NPBWR2, ENTPD1, CAND2, CDC42, ATXN2, NFKBIA, TRPV3, SPTB, POLDIP3, MXD1, DNAJB1, ACKR1, PTEN, CUL5, NAT1, MEA1,
HLA-DOB, SOX1, GNPAT, SYT4, KCNQ1, ORC3, ROCK2, SCTR, GPX5, KRT5, ABHD6, GLRA3, PAX2, SLC6A6, LALBA, LAMA3, IMMT, MEIS1, UNK, PPP1R1A, ZFX, EXOC7, GALR1, PTPRF, ELAVL2,
ENTPD2, GLUD1, PTX4, B4GALT1

Gene set: axon part
A part of an axon, a cell projection of a neuron. (Gene Ontology, GO_0033267)
